Organism: Mus musculus
Source: Alliance of Genome Resources disease annotations
Evidence codes: IEA electronic annotation

Associated genes (1):
- Bicra (BRD4 interacting chromatin remodeling complex associated protein): implicated via orthology, IEA based on BICRA (Hsa)

Disease: Coffin-Siris syndrome 12
A Coffin-Siris syndrome characterized by global developmental delay with variably impaired intellectual development, speech and language delay, and behavioral abnormalities, such as autism or hyperactivity that has material basis in heterozygous mutation in the BICRA gene on chromosome 19q13.33.
Identifier: DOID:0112370
Synonyms: BICRA-RELATED CONDITION; CSS12
Parent terms: is a Coffin-Siris syndrome
